GO0030819 positive regulation of camp biosynthetic process
Mus musculus, miEAA, miRWalk GO mature

microRNAs (16):
mmu-miR-128-3p, mmu-miR-15a-5p, mmu-miR-17-5p, mmu-miR-19b-3p, mmu-miR-223-3p, mmu-miR-24-3p, mmu-miR-26a-5p, mmu-miR-27b-3p, mmu-miR-301b-3p, mmu-miR-324-3p, mmu-miR-33-5p, mmu-miR-340-5p, mmu-miR-34b-5p, mmu-miR-425-5p, mmu-miR-758-3p, mmu-miR-9-5p
